Organism: Homo sapiens
Source: miEAA, miRWalk Pathways mature

microRNAs (154):
hsa-miR-766-3p, hsa-miR-24-3p, hsa-miR-196a-5p, hsa-miR-877-3p, hsa-miR-421, hsa-miR-181b-5p, hsa-miR-100-5p, hsa-miR-505-3p, hsa-miR-484, hsa-miR-17-3p, hsa-miR-186-5p, hsa-miR-196b-5p, hsa-miR-15a-5p, hsa-miR-26a-5p, hsa-miR-320a-3p, hsa-miR-671-5p, hsa-miR-222-3p, hsa-miR-18a-5p, hsa-miR-200a-3p, hsa-miR-20a-5p, hsa-miR-769-3p, hsa-miR-29c-3p, hsa-miR-361-5p, hsa-miR-4326, hsa-miR-30e-3p,
hsa-miR-203a-3p, hsa-let-7g-5p, hsa-miR-34a-3p, hsa-miR-331-3p, hsa-miR-30c-1-3p, hsa-miR-30a-5p, hsa-miR-615-3p, hsa-miR-30c-5p, hsa-miR-29a-3p, hsa-miR-340-5p, hsa-miR-941, hsa-miR-501-3p, hsa-miR-330-5p, hsa-let-7i-5p, hsa-miR-19a-3p, hsa-miR-124-3p, hsa-miR-210-3p, hsa-miR-521, hsa-miR-25-3p, hsa-miR-450a-5p, hsa-miR-101-3p, hsa-miR-140-3p, hsa-let-7e-5p, hsa-miR-423-5p, hsa-miR-504-5p,
hsa-miR-760, hsa-miR-106a-5p, hsa-miR-335-5p, hsa-miR-200b-3p, hsa-miR-375-3p, hsa-miR-125a-5p, hsa-miR-1226-3p, hsa-miR-26b-5p, hsa-miR-18a-3p, hsa-miR-1296-5p, hsa-miR-155-5p, hsa-miR-34a-5p, hsa-miR-125b-5p, hsa-miR-1301-3p, hsa-miR-424-3p, hsa-miR-7-5p, hsa-miR-181a-5p, hsa-miR-99a-5p, hsa-miR-212-3p, hsa-miR-93-5p, hsa-let-7c-5p, hsa-miR-31-5p, hsa-miR-215-5p, hsa-miR-18b-5p, hsa-miR-146a-5p,
hsa-miR-146b-5p, hsa-miR-27a-3p, hsa-miR-324-3p, hsa-miR-99b-3p, hsa-miR-193b-3p, hsa-miR-200c-3p, hsa-miR-1227-3p, hsa-miR-92b-3p, hsa-miR-181d-5p, hsa-miR-21-5p, hsa-miR-19b-3p, hsa-let-7b, hsa-miR-30b-5p, hsa-miR-324-5p, hsa-miR-204-5p, hsa-miR-93-3p, hsa-miR-145-5p, hsa-miR-92a-3p, hsa-miR-423-3p, hsa-miR-106b-5p, hsa-miR-183-5p, hsa-miR-98-5p, hsa-miR-27b-3p, hsa-miR-129-5p, hsa-miR-130b-5p,
hsa-miR-1229-3p, hsa-miR-223-3p, hsa-let-7a-5p, hsa-miR-182-5p, hsa-miR-218-5p, hsa-miR-744-5p, hsa-miR-149-5p, hsa-miR-1-3p, hsa-miR-451a, hsa-miR-151a-3p, hsa-miR-96-5p, hsa-miR-10b-5p, hsa-miR-7-1-3p, hsa-miR-132-3p, hsa-miR-103a-3p, hsa-miR-328-3p, hsa-miR-16-5p, hsa-miR-17-5p, hsa-miR-143-3p, hsa-miR-1915-5p, hsa-miR-590-3p, hsa-miR-142-3p, hsa-miR-128-3p, hsa-miR-429, hsa-miR-107,
hsa-miR-26b-3p, hsa-miR-378a-3p, hsa-miR-877-5p, hsa-miR-1180-3p, hsa-miR-148b-3p, hsa-miR-122-5p, hsa-miR-660-5p, hsa-miR-3200-3p, hsa-miR-338-3p, hsa-miR-197-3p, hsa-miR-23b-3p, hsa-miR-30e-5p, hsa-miR-151a-5p, hsa-miR-1303, hsa-miR-32-5p, hsa-miR-605-5p, hsa-miR-3929, hsa-miR-424-5p, hsa-miR-192-5p, hsa-miR-30c-2-3p, hsa-miR-106b-3p, hsa-miR-188-5p, hsa-miR-221-3p, hsa-miR-129-2-3p, hsa-miR-455-3p,
hsa-let-7b-5p, hsa-miR-15b-5p, hsa-miR-505-5p, hsa-miR-10a-5p

microRNA set: hsa04120 Ubiquitin mediated proteolysis
